OPM2
Homo sapiens, Harmonizome dataset CCLE Cell Line Gene CNV Profiles

Set type: cell line
Association: gene-cell line associations by copy number variation of gene across cell lines
Measurement: copy number variation by microarray

High copy number (838):
LINC00701, MIR3660, MEF2C, SLC19A2, BLZF1, CCDC181, ATP1B1, GPR52, GPR161, TIPRL, SFT2D2, TBX19, ANKRD36BP1, XCL2, MIR557, LOC100505918, XCL1, RC3H1, KIAA0040, MRPS14, CACYBP, TNN, MPC2, RCSD1, MAEL,
STYXL2, ILDR2, GPA33, MPZL1, MIR3119-1, MIR3119-2, NTMT2, F5, SCYL3, FIRRM, SELP, METTL18, SELL, LINC00626, SELE, SNORD74, GAS5, SNORD79, SNORD78, SNORD77, SNORD75, SNORD76, ZBTB37, SNORD81, GAS5-AS1,
SNORD80, SNORD47, SNORD44, SERPINC1, FMO1, FMO6P, FMO2, LINC01142, FMO3, MIR1295B, MIR1295A, GORAB, DCAF6, PIGC, C1orf105, TADA1, POGK, FMO9P, DNM3OS, MIR214, MIR199A2, MIR3120, MIR9-2, TMEM161B-DT, TMEM161B,
HSD17B7, CCDC190, RPL23AP53, SNCA-AS1, TOP1P1, FMO4, ADCY10, CREG1, CD247, POU2F1, SNCA, TNFSF4, TNFSF18, LOC100506023, SUCO, DPT, PRRX1, MROH9, PRDX6, SLC9C2, CENPL, KLHL20, DARS2, SCARNA3, METTL13,
LOC440700, MGST3, ALDH9A1, TMCO1, DDR2, MIR9-2HG, LRRC52, LMX1A, RGS4, NUF2, FASLG, NME7, RXRG, MIR3658, FAM78B, MIR921, KIFAP3, LOC730159, ANKRD45, COP1, LOC100505795, LOC400794, MYOC, PRRC2C, MIR556,
SPATA46, MIR4654, DUSP12, NOS1AP, MMRN1, VAMP4, PYHIN1, OR6K6, OR6N2, OR6N1, OR6K2, MNDA, OR6K3, OR10Z1, SPTA1, TNR, ACKR1, CADM3-AS1, IFI16, CADM3, AIM2, FCER1A, OR10J3, FCRL6, CFAP45,
DUSP23, OR10J1, CRP, VSIG8, APCS, SNHG28, SLAMF8, FCRLA, FCRLB, OLFML2B, OR10J5, OR10K2, OR10T2, OR10K1, OR10R2, CD1B, CD1E, OR6Y1, OR10X1, OR6P1, CYCSP52, ETV3, ETV3L, INSRR, SH2D2A,
LRRC71, MIR765, ARHGEF11, NTRK1, PEAR1, TAGLN2, IGSF9, SLAMF9, SLAMF6, LOC645166, DCAF8, PEA15, CASQ1, PEX19, NHLH1, CD5L, FCRL1, LOC646268, LINC01133, KCNJ10, PIGM, KCNJ9, ATP1A2, IGSF8, NAXE,
TTC24, GPATCH4, HAPLN2, IQGAP3, CRABP2, ISG20L2, MRPL24, METTL25B, HDGF, OR2T27, UAP1, UHMK1, C1orf226, SH2D1B, OR14I1, UCK2, KIRREL1, PRCC, DNM3, FCRL4, FCRL5, CD1C, CD1A, PBX1, CCSER1,
FCRL2, BGLAP, PMF1, PMF1-BGLAP, TSACC, PAQR6, CCT3, TMEM79, VHLL, GLMP, SMG5, SLC25A44, SEMA4A, SLAMF7, CD84, SLAMF1, FCRL3, SCARNA4, SNORA80E, KHDC4, SYT11, RIT1, SUMO1P3, VANGL2, COPA,
NCSTN, CD1D, POU5F1P4, NES, BCAN, RAB25, LAMTOR2, MEX3A, MEF2D, OR2T11, RXFP4, CFAP126, LY9, SDHC, MPZ, UFC1, PFDN2, DEDD, USP21, KLHDC9, PPOX, NIT1, B4GALT3, ADAMTS4, NR1I3,
FCER1G, TOMM40L, NDUFS2, APOA2, MIR5187, ARHGAP30, USF1, NECTIN4, TSTD1, ITLN2, F11R, GON4L, ITLN1, LCE3C, MIR9-1HG, MIR9-1, RHBG, ZNF692, ZNF672, MIR3124, PGBD2, SH3BP5L, MSTO1, MIR555, SSR2,
UBQLN4, LMNA, ARHGEF2, CD244, PCP4L1, UNC5D, LYPD8, RPL31P11, CD48, ASH1L-AS1, RUSC1-AS1, RUSC1, HCN3, PKLR, FDPS, OR2T10, RGS5, DCST1, LOC100505666, EFNA4, ADAM15, EFNA3, LOC388692, LCE4A, KPLCE,
LCE2A, LCE3A, LCE2D, LCE2B, LCE2C, ENTREP3, SCAMP3, CLK2, HSPA6, LCE1F, KPRP, CHRNB2, ADAR, FCGR3A, PMVK, LENEP, CKS1B, MIR4258, PBXIP1, SHC1, PYGO2, FLAD1, ZBTB7B, DCST2, SPRR2G,
SPRR2C, LELP1, LORICRIN, PRR9, OR2L1P, DRC8, OR2L5, OR2AK2, SPRR1A, SPRR4, LINC02897, ZNF669, ZNF670, FCGR2A, ASH1L, SHE, UBE2Q1, OR2L3, OR2L2, VN1R5, ZNF496, OR2T4, OR2M1P, GCSAML-AS1, OR2W5,
OR2C3, OR2M7, OR2T33, OR14C36, OR2T12, NLRP3, OR2G3, OR2M3, OR2M4, OR2M2, OR2B11, OR2G2, GCSAML, OR2M5, COX20, HNRNPU, MIR3916, SPRR2F, KCNN3, KIF26B, OR13G1, OR14A16, OR2W3, OR11L1, OR1C1,
TRIM58, PGLYRP3, OR6F1, PGLYRP4, SPRR3, SPRR1B, LCE6A, SMCP, IVL, LCE1C, HAX1, LTAP1, ATP8B2, AQP10, UBAP2L, MIR190B, CFAP141, TPM3, S100A7P3, S100A7A, MYOM2, LCE1A, LCE1B, LCE5A, CRCT1,
LCE3E, LCE3D, CRNN, MIR92B, THBS3, MUC1, MTX1, EFNA1, SLC50A1, DPM3, NBPF10, TDRD10, SPRR2D, SPRR2A, OR2T6, SPRR2B, S100A7, IL6R, ATF6, MIR5087, LINC01341, ZNF124, RPS27, DENND4B, CRTC2,
SLC39A1, JTB, CREB3L4, RAB13, GATAD2B, SLC27A3, NPR1, ILF2, SNAPIN, SPRR2E, OR2L8, OR2T8, ODF4, ATP1A4, S100A6, ZNF695, OR2T1, LOC255654, S100A1, S100A13, S100A16, S100A14, CHTOP, ZNF670-ZNF695, FLG,
FLG2, KRTCAP2, TRIM46, KIR2DL3, GJA8, S100A8, S100A9, GJA5, SCCPDH, INTS3, S100A5, TFB2M, AHCTF1, HSPA7, CCL4L2, CCL4L1, NUP210L, CCL3L1, CCL3L3, S100A2, S100A3, S100A4, OR2L13, GPHRB, HJV,
S100A12, FCGR2C, CNST, FAM163A, TOR1AIP2, CEP350, TOR1AIP1, RGSL1, LINC00272, GLUL, FCGR3B, TEDDM1, TCHHL1, TCHH, S100A11, RPTN, HRNR, NPHS2, PDZK1, TDRD5, NUDT17, RBM8A, GNRHR2, POLR3C, TXNIP,
PDIA3P1, CHD1L, ACP6, BCL9, PEX11B, PIAS3, ANKRD35, ZNF648, RNASEL, LOC284648, RGS16, RGS8, S100A10, THEM4, THEM5, LOC100132111, C2CD4D, LINGO4, RORC, RIIAD1, OAZ3, TDRKH, MRPL9, CD160, GPHRA,
ANKRD34A, POLR3GL, LIX1L, PRKAB2, KCNH5, LINC00624, FMO5, LHX4-AS1, FLJ23867, QSOX1, LHX4, CGN, MIR554, TUFT1, CISD2, ITGA10, UBE2D3, KIAA1614, H3C13, FCGR1A, STX6, LINC01699, MR1, MIR3121, IER5,
H2BC20P, CELF3, SNX27, TIPE2, SEMA6C, MLLT11, C1orf56, CDC42SE1, LYSMD1, GABPB2, DHX9, OR2T35, RHOJ, DDIT4L, LOC728989, CACNA1E, EMCN, NPL, SF3B4, MTMR11, SHCBP1L, SETDB1, PRUNE1, ANXA9, BNIPL,
MINDY1, CERS2, SLC9B1, SLC9B2, NFKB1, BDH2, LOC256880, H2AZ1, RB1CC1, SCNM1, TNFAIP8L2-SCNM1, PTGS2, PLA2G4A, HYDIN2, DNAJB14, LAMTOR3, DAPP1, OTUD7B, LCE3B, LAMC2, VPS72, TMOD4, MTTP, TRMT10A, GBA1,
SELENBP1, LAMC1, CENPE, PI4KB, PIP5K1A, ZNF687, RFX5, PSMD4, EDEM3, PLEKHO1, TACR3, PSMB4, ACBD6, ODR4, OCLM, PDC, LINC01216, H2AC20, H2AC21, H2BC21, PPP3CA-DT, ADH7, C4orf17, RNF115, GBA1LP,
MANBA, ANGPTL1, XPR1, PRPF3, ANP32E, APH1A, CA14, C1orf54, FCGR2B, TEX35, MIR4424, C1orf220, AIMP1, GIMD1, CIART, C1orf21, POGZ, SLC39A8, TPR, PRG4, IVNS1ABP, GS1-279B7.1, VPS45, CTSK, BOLA1,
SV2A, OR2T2, PPP3CA, FALEC, ECM1, LINC01088, TOR3A, FAM20B, NCF2, SMG7, SMG7-AS1, APOBEC4, ARPC5, GSTCD, CXXC4, ARHGEF38, RALGPS2, TSEN15, COLGALT2, ADH1B, ADH1C, ADH1A, PCNAP1, ADH6, ARHGEF38-IT1,
MRPS21, NRG3, CTSS, GOLPH3L, ENSA, TET2, BRINP2, PPA2, HORMAD1, ADAMTSL4, MIR4257, MCL1, TBCK, RNF2, NMNAT2, HMCN1, NIBAN1, INTS12, ADH4, RPRD2, TARS2, MIR488, PAPPA2, NPNT, ADH5,
SMYD3, RASAL2-AS1, LOC730102, HNF4G, ABL2, GK2, NAA11, EIF4E, LOC100507053, LINC00989, MIR3684, METAP1, SEC16B, ASTN1, PAQR3, LCE1D, PCAT4, ANKRD50, PLAC8, COPS4, DKK2, RGL1, HPSE, COQ2, GPAT3,
ANXA3, SWT1, SMARCAD1, NEUROG2, MIR367, MIR302D, MIR302A, MIR302B, MIR302C, ZGRF1, LARP7, PRDM5, LCE1E, MIR1243, HSPA4L, PLK4, PDHA2, BANK1, HPGDS, PAPSS1, SLC25A31, LINC01094, THAP9-AS1, AP1AR, TIFA,
ALPK1, LIN54, MRPS18C, HELQ, ABRAXAS1, SEC24B-AS1, FGF2, SEC31A, SCD5, MIR575, LINC00575, STPG2, C4orf33, MIR1973, SGMS2, MIR577, UGT8, RASAL2, NDST4, PITX2, THAP9, HNRNPDL, ENOPH1, TRMT1L, HNRNPD,
BMP2K, MAD2L1, TMEM150C, ATOH1, ANXA5, SMIM43, PP12613, IL21, BBS12, CETN4P, CCNA2, EXOSC9, BMP3, IL2, PRKG2, BBS7, ADAD1, BLTP1, INTU, RAP1GDS1, TRPC3, MYOZ2, NUDT6, NKX6-1, ENPEP,
FAT4, MIR2054, LEF1-AS1, FGF5, TSPAN5, ARSJ, NDNF, CYP2U1, HADH, ANTXR2, LINC00999, DMP1, DSPP

Low copy number (980):
DDX20, PRPF38B, CD53, DRAM2, DPH5, GPSM2, ALX3, SLC6A17, SLC16A4, LAMTOR5, EEIG2, ATP5PB, PSMA5, CYMP, CELSR2, GSTM3, GSTM4, TAF13, ACTG1P4, PROK1, GNAI3, OVGP1, GNAT2, TMEM167B, MIR197,
INKA2-AS1, SPATA42, SARS1, PSRC1, VAV3-AS1, HENMT1, GPR61, RNPC3, AMPD2, CEPT1, GSTM5, KCNA3, C1orf162, WDR77, KCNA10, CIMAP3, LRIF1, RBM15, ATXN7L2, EPS8L3, SCARNA2, SYPL2, UBL4B, LINC01160, CYB561D1,
SLC9A4, RAP1A, FNDC7, PRMT6, AMY2B, CAVIN2, MYBPHL, KCNA2, STRIP1, DNAJA1P5, S1PR1, OLFM3, CSF1, PPM1J, RHOC, MOV10, TAFA3, MIR4256, TSPAN2, TSHB, HSD3B2, MIR942, CAPZA1, HSD3B1, HIPK1,
TRIM45, TTF2, RSBN1, PTPN22, VTCN1, BCL2L15, AP4B1-AS1, SPAG17, CSDE1, NRAS, BCAS2, SYCP1, MIR320B1, PHTF1, MAN1A2, SIKE1, DENND2C, ADAM30, AMPD1, LOC643441, ZNF697, AKR7A2P1, SLC16A1, TRIM33, REG4,
NBPF7P, MAGI3, CTTNBP2NL, PHGDH, NHLH2, MAB21L3, SLC22A15, GDAP2, ATP1A1, ATP1A1-AS1, NOTCH2, SLC30A7, NBPF6, SORT1, ADPRH, TMEM39A, POGLUT1, CD80, TIMMDC1, ELAPOR1, CFAP276, AHCYL1, AMIGO1, SDK1, STXBP3,
ST7L, DENND2D, CHI3L2, LOC100129138, PGBP, VANGL1, HAO2, TENT5C, DCLRE1B, WNT2B, AP4B1, WDR3, WARS2, NGF, CD2, TBX15, LINC00622, PTGFRN, CD58, EMBP1, ADORA3, INKA2, CHIA, ARHGAP5, COL11A1,
CASQ2, OLFML3, CD101, HMGCS2, GSTM2, LARGE-AS1, KCNC4, LOC440600, WDR47, SYT6, IGSF3, VAV3, CLCC1, AKNAD1, CHIAP2, AMY2A, LRIG2, KCND3, ALG14, MIR548I3, RCBTB1, HLA-H, BRD3OS, NTNG1, SLC25A33,
PUF60, NRBP2, LINC02878, CCDC166, MIR4664, SACK1H, ZNF707, MAPK15, MIR937, SCRIB, CYC1, SHARPIN, WDR97, MAF1, GPAA1, RNU6ATAC, CDKN2C, FAF1, ZNF696, MAFA, GLI4, ZFP41, HAS2-AS1, HAS2, MIR661,
EPPK1, EXOSC4, SPATC1, GRINA, PARP10, OPLAH, IQANK1, THEM6, SLURP1, LYPD2, CYP11B1, LY6E, CYP11B2, LY6S-AS1, LY6E-DT, LY6H, HGH1, MROH1, MIR4669, DSCC1, HSF1, SCX, BOP1, DGAT1, CATSPERQ,
FBXL6, SCRT1, SLC52A2, MIR939, MIR1234, CPSF1, HSD3BP4, DBH, MTBP, GSDMD, MROH6, NAPRT, TOP1MT, PLEC, MIR3610, RAD21-AS1, UTP23, ARC, GML, PSCA, LOC100288181, LY6K, ZNF34, ZNF251, RAD21,
PPP1R16A, LRRC24, LRRC14, RECQL4, C8orf82, SLC33A2, GPT, COL14A1, FOXH1, KIFC2, WDR5, ADCK5, RXRA, TAF2, ADGRB1, SARDH, SLC39A4, TENM2, MRPL13, VPS28, RHPN1, RHPN1-AS1, TIGD5, LINC00977, MIR4471,
AARD, PABPC1, ZNF517, RPL8, SNX31, BRD3, DEPTOR, DMXL1, POP1, TRHR, ENY2, EBAG9, NUDCD1, ARTN, TMEM74, CCN3, ASAP1-IT1, EEF1D, PYCR3, OC90, ERICH5, ATP6V1C1, MIR5680, RRM2B, KLF10,
UBR5, AZIN1, MIR548A3, ZNF706, NACA4P, SLEAR, GPR20, LINC01300, EIF3H, COX6C, ANKRD46, POLR2K, FBXO43, YWHAZ, SAMD12-AS1, MED30, CWH43, KDM4A, KDM4A-AS1, ABRA, C8orf33, COLEC10, ZNF16, ENPP2, SNORA72,
RPL30, RIDA, PKHD1L1, MTDH, DPH2, ZHX2, ASAP1-IT2, TONSL, TMEM71, HPYR1, LOC400620, DCSTAMP, RNF19A, DENND3, SPAG1, LINC01005, MIR4661, SNORA22, CCT6A2P, PIP4P2, ARHGAP39, BET1, GNG11, GSDMC, KCNV1,
LINC00051, TMED10P1, ZNF252P-AS1, ZNF252P, TFPI2, KCNS2, MIR4652, MIR653, MIR489, HEPACAM2, TSPYL5, MTERF3, LAPTM4B, ZFAT-AS1, FZD1, ST3GAL3, LRRC69, RBM12B-AS1, RBM12B, IPO13, TMEM67, EMC2, MAL2, CYP51A1, MIR5194,
SLC26A7, CASD1, PEG10, SGCE, COL1A2, MIR30D, MIR30B, GUSB, VKORC1L1, MIR3151, SLC30A8, BAALC-AS2, DCAF13, ODF1, LRP12, SLC45A4, ZNF727, LINC00174, NECAB1, OTUD6B, CALB1, JRK, RIPK2, EPB41L5, GNGT1,
SNTB1, LOC493754, FSBP, ZC3H3, TNFRSF11B, ZNF7, ZNF250, SYBU, NIPAL2, GATAD1, RBM48, PEX1, MGC16142, SAMD9, SAMD9L, VPS50, FAM133B, MTERF1, KCNK9, UQCRB, CIBAR1, GEM, MIR875, MIR599, LOC100500773,
PDP1, MIR378D2, CFAP418, PLEKHF2, LRRD1, SBDS, TMEM248, GTF2IRD1P1, RABGEF1, ZFTRAF1, ASL, CRCP, BAALC-AS1, SLC25A32, KRIT1, HHLA1, OSR2, PTP4A3, C8orf88, DPY19L2P4, RGS22, LINC00536, TMEM64, DECR1, NBN,
HGF, ASNS, MGC72080, PTPRF, KCTD7, COMMD5, INTS4P2, ANGPT1, ZBTB10, MATN2, CALCR, LINC02906, SPDYE7P, OSGIN2, ELK2AP, SBDSP1, CCT6A3P, RMDN1, ATP6V0D2, CLDN12, CPNE3, HEY1, YWHAEP1, NDRG1, NDUFAF6,
INTS8, TP53INP1, CCNE2, LOC286094, AKAP9, E2F5, RBIS, PDK4, PON2, ASB4, GNAT3, KHDRBS3, ANKIB1, DCAF4L2, DNAAF11, BAALC, CTHRC1, SRI, STEAP4, TEX47, CHRAC1, STEAP1, FABP5, PMP2, FABP9,
FABP4, FABP12, ZNF655, ZNF394, ZKSCAN5, ZBED8L, ZSCAN25, TMEM225B, PSKH2, RNY4, CA1, CA3, CA2, CA13, MIR4472-1, ZFHX4-AS1, MIR2053, MIR548AO, PTDSS1, CDK6, FLJ46284, TRIQK, GNAI1, ZNF117, ZNF273,
ERV3-1, ZNF680, LOC641746, ZNF107, WWP1, MIR5708, STMN2, EIF3E, LOC100288748, ESRP1, DPY19L4, LINC01298, MIR3150B, MIR3150A, STAG3L4, SEM1, MIR591, DLX5, DLX6, DLX6-AS1, SDHAF3, PON3, PON1, TNFAIP8, MIR3609,
TMEM130, SDC2, PMS2P4, LRRCC1, DBF4, SLC25A40, TP53TG1, ABCB4, GRM3, TMEM243, STEAP2, TBL2, BCL7B, MLXIPL, SLC10A5, IMPA1, ZFAND1, ARPC1B, BUD31, PDAP1, PTCD1, STAG3L3, MYH16, COL5A1, NPTX2,
ATP5MF, KPNA7, LOC541473, ZNF789, CYP3A5, CYP3A7, CYP3A7-CYP3A51P, SMURF1, NSUN5P2, SEMA3C, TAC1, FKBP6, FZD9, TRIM50, NSUN5, MIR3914-1, MIR3914-2, NCF1B, GTF2IRD2P1, PEX2, LOC441242, CROT, ZNF735, CIBAR1-DT, ZNF736,
ZNF138, RAD54B, CDH17, MRPS28, RSPO2, CCN4, IL7, CYRIB, PPP1R9A, LOC100506136, TRIM74, STAG3L1, TRIM73, CASTOR2, CD36, OCM2, FZD6, ZC2HC1A, PKIA, VPS37D, METTL27, BICDL3P, CLDN4, CPQ, ABHD11,
CLDN3, TMEM270, LINC00469, SNX16, CFAP69, GTF2IRD1, LIMK1, EIF4H, LAT2, MIR590, CHMP4C, CPSF4, ATP5MF-PTCD1, ELAPOR2, DMTF1, BRI3, BHLHA15, ZNF623, NCF1C, OR2T3, DPYS, ZNF704, PHF20L1, ZFAT, STAG3L2,
PMS2P5, CNGB3, TPD52, ZNF92, TPST1, STX1A, DNAJC30, MIR4284, ELN, BUD23, ABCB1, REXO1L1P, NSUN5P1, MIR650, ARPC1A, BAIAP2L1, TECPR1, TRIM4, GJC3, OR2AE1, GTF2IRD2B, RCC1L, RPS2P32, MALSU1, BAZ1B,
KANSL1L, GDF6, AGO2, PMS2P3, SPDYE5, POM121C, GTPBP10, MIR548AA1, MIR548D1, GPIHBP1, SLA, POM121, SLC25A13, RFC2, MIR3654, TRRAP, UPK3B, TOMM7, LINC00534, SNORD93, MROH5, RUNDC3B, GPNMB, NUP42, IL6,
MAGI2-AS2, ZNF3, ZKSCAN1, ZSCAN21, AZGP1P1, AZGP1, MIR5692C2, CYP3A4, CYP3A43, CCDC126, CLK2P1, ZFHX4, LMTK1, YWHAG, SSC4D, FAM221A, NPVF, CYCS, GSDME, LOC100506178, GTF2IRD2, NCF1, CLIP2, GTF2I, SEMA3A,
HYCC1, SDK2, PTEN, TMEM60, PHTF2, ZFPM2, GPC2, PVRIG, TRAPPC14, MIR4658, LAMTOR4, COPS6, GAL3ST4, MBLAC1, STAG3, CNPY4, CASTOR3P, STK31, TRA2A, PTPRD, CCL26, PALS2, HIP1, MDH2, HSPB1,
ZP3, SLC7A13, ASAP1, MAGI2-AS3, SEMA3D, MIR4651, RHBDD2, SNORA14A, POR, TMEM120A, STYXL1, TYW1B, EXT1, ST3GAL1, STK3, SPDYE3, TAF6, IGF2BP3, NPY, HBEGF, RPL13AP17, MMP16, FGL2, EFR3A, PTK2,
KLHL7, OSBPL3, PCDHB2, PMS2P1, TAF7, SLC25A2, PCDHB4, PCDHB6, PCDHB15, PCDHB18P, PCDHB5, PCDHB19P, PCDHB14, PCDHB1, PCDHGB8P, SEMA3E, EPO, GNB2, GIGYF1, POP7, EPHB4, CCL24, PILRB, PILRA, PPP1R35,
MEPCE, TSC22D4, NYAP1, SPACDR, ZCWPW1, MOSPD3, PCOLCE, TFR2, ACTL6B, C5orf58, ADRB2, TRIP6, UFSP1, SLC12A9, SRRT, RPL23P8, SH3TC2, SP4, AFAP1L1, MIR145, MIR143, MIR378E, SLC4A9, IL17B, KLHL7-DT,
LFNG, BRAT1, MIR4648, AMZ1, IGIP, PURA, IK, DND1, WDR55, NDUFA2, TMCO6, CD14, MIR3655, APBB3, SLC35A4, EIF4EBP3, SRA1, ETF1, SNORD63, PMS2P9, HSPA9, WNT8A, CDC23, KIF20A, FAM53C,
OCM, REEP2, FCHSD1, RELL2, HDAC3, ARAP3, LOC100505658, PCDHB17P, VTRNA1-1, VTRNA1-3, FDPSP2, TMEM196, MIR3146, POLR1F, FBLL1, RARS1, MIR103A1, MIR103B1, PANK3, PCDHB3, AP4M1, PCDHA13, PCDHA12, PCDHAC1, PCDHAC2,
TWIST1, FERD3L, PCDHB16, DYNC1I1, CSNK1A1, ACHE, SP8, RUNX1T1, FAM135B, MUC12, TRIM56, GRPEL2, PCYOX1L, SAMD12, CD74, TCOF1, RPS14, ARSI, CAMK2A, TTYH3, CHST12, CCDC146, MYOZ3, RBM22, TRPS1,
SPDL1, ZMAT2, HARS2, HARS1, HCG4B, KDM3B, GFRA3, CDC25C, PFDN1, CYSTM1, ARHGEF37, HMGXB3, SLC26A2, TIGD6, PDE6A, GSAP, SNHG4, SNORA74A, EGR1, PCOLCE-AS1, SAP25, FBXO24, LRCH4, PCDHB7, PCDHB8,
VTRNA1-2, CDK14, DTX2, ECSCR, SPINK6, SPINK7, MIR3912, C5orf46, SPINK14, FBXO38, LOC100287704, PCDHB12, PCDHB13, PCDHB11, HTR4, FOXI1, LINC01366, CADM2, MIR218-2, MUC17, CDX1, TG, GNA12, PRPS1L1, SYNPO,
DCTN4, ANKHD1, ANKHD1-EIF4EBP3, SMIM3, BRD8, GALNT17, NME5, FAM13B, MYOT, PKD2L2, AGFG2, SPRY4, DIAPH1, RUMY2, GNPDA1, RNF14, PCDH1, LOC729080, STING1, MZB1, SLC23A1, SPATA24, PROB1, SCGB3A2, NPY6RP,
RNF216-IT1, NPM1, MACC1-AS1, MACC1, FGF18
